Organism: Homo sapiens
Source: Harmonizome dataset Klijn et al., Nat. Biotechnol., 2015 Cell Line Gene Expression Profiles
Set type: cell line
Association: gene-cell line associations by differential expression of gene across cell lines
Measurement: gene expression by RNA-seq

High expression (945):
IFT27 TMEM218 NXT1 GZF1 EGR1 IER2 NR4A1 GSEC DHX32 LANCL1 OSGIN1 CNBD2 ALDOA DRC12 HES1 GPATCH3 PGD PIGV TMEM187 EID3 CFAP418 BLOC1S4 LOC100506325 MTERF4 IFNGR2
PIM3 OSGEPL1 LHPP NGRN ST7-OT3 FOS ST7-AS2 CHTF8 ST7 XRN2 CIB1 LRRC23 APRT LANCL2 GM2A ERO1A FAM86C2P LOC100506286 DNASE1 RAB10 TRAF7 RNF26 GDPGP1 ATG10 DPH6
SPTSSA UGDH NR4A2 LDLRAD1 EI24 PRDX1 FAAHP1 CHMP1B FOSB COG7 CUTC NIF3L1 AGGF1 STN1 RIPK4 DUSP19 SUFU LPGAT1 DNAJC27-AS1 GSTO2 DIS3L2 NRAV SQOR DPAGT1 TMEM144
VPS11 DCPS ABCC1 CNNM4 ASCC1 SEC61G NUDT9 UBAC2 TXNRD1 INTS6 ATIC AIP MSH3 ARMC7 STEAP2 ST7-AS1 NEIL3 SUSD2 GRAMD1B DNAL4 LDAH MDFIC JUNB RHNO1 RHOV
GATB TCTN3 CAPZA2 NSMCE1 GRAMD1C CNNM2 NANS TMEM134 VPS35L METTL27 ID1 PIGF SRD5A3 GCLC AMN1 LITATS1 AP1AR HOMER1 MISO1 COX15 NLRX1 MDH2 CPS1 CST3 IMPACT
GLA TMEM219 URB1-DT METTL21A HDLBP SPAG16 CASC2 RPS25 ANKRD31 ARL3 SLC12A2-DT SFR1 MRFAP1 ALG12 NCAPH2 PAFAH2 DRC10 SLC11A2 GSTP1 RTBDN CEP20 FANK1 LRRC42 KLF10 PEMT
OAS1 GNPTG TMEM50B UROS EEF2K PIGU ZCRB1 TMEM18 DUSP1 SEMA4B PIR-FIGF SAT1 LOC100132240 MT1X HMBS ARLN SP3 ALDH3A2 PIR OLMALINC GPAT3 LAPTM4A ETFBKMT OSTC FAM151B
SPNS1 CSNK1G3 HYPK NR3C1 MDP1 TTC39C NTPCR IFT46 CHCHD5 LINC00467 CDPF1 DHFR2 LDHC SRXN1 CLYBL CENPS-CORT G6PD MIR4775 PSME2 TYMP RND1 SRPRA LTA4H MMACHC HNRNPH2
SIRAL1 CDK2AP2 SUMF1 EEF2KMT NDUFC1 ID3 CTSW STEAP1 HBP1 NCOA3 COX7C NUDT7 FAM86EP TKT SMAD2 NCOA7 ABHD13 CCNYL1 LIPH FOXN3-AS1 POMZP3 AGBL5 DAD1 ICE2 STK16
MTA3 TLCD1 GPHN SEMA3C TMEM116 VOPP1 XRRA1 TMEM161B-DT DHODH GSTCD KCMF1 GSR SETD3 SPR DENND5B SECTM1 TMEM205 UPK3BL1 RAB27B NFKBIA SERF2-C15ORF63 ZC3H12A HMGN5 ST3GAL4 BRWD3
CARHSP1 TCEANC2 CFD USP27X-DT NDUFB4 TVP23B TACC2 ERAP1 ATRAID EGR2 LDHA NDUFV2 ADIPOR1 EGLN3 TMEM101 EGF RNF145 CSTF2T GOT1 LITAF GPR180 ANG ARRDC2 NHP2 TGIF1
TUBD1 SLC35D4 ZNF280D TMEM59 ATP5MC2 COQ2 CENPS AK7 RPL36A-HNRNPH2 RAB26 ZRANB1 PXMP4 TMEM191A ATP5MG ZNF341 BABAM2 CP DHRS4 TES MPZL3 SLC16A5 DHRS4L2 SUCLG2 MRPL40 TMEM182
HEXIM2 NBDY CETN2 MIR4761 NUDT12 GULP1 FCSK SEC24B CHMP2B CHRNA5 ADPRHL1 TMSB10 DCLRE1A SPATA17 TNKS2-DT LAMTOR3 CUL4A KIAA0319 ECI1 NSDHL AAMP ZNHIT3 ABCB6 DDX6 PPP1R7
FAM241B IER5 SMIM22 TMEM106C CDIPTOSP HEMK2 CABYR TNFRSF1A RHBDD1 RNASE4 CBR1 RPE TRIM16L EBAG9 LAMP1 LOC100507564 PUS3 OSCP1 IFT43 TRAF4 NQO1 TRAPPC11 LOC100652758 LOC93622 NDUFS8
HSD17B4 NDE1 PIGP PSMA6 LAMP3 LAMTOR4 CHMP1A H1-0 CFAP20 KCTD1 CFL1P1 SH3YL1 ACO2 CHEK1 PMVK C12orf57 POLR3H PIERCE2 IQCH ARHGAP32 MYL6B SIN3A SLC5A2 CNIH1 EML2
ATP6V1E2 MRFAP1L1 LOC100507554 AIMP1 RDH10 ENO1 NIPSNAP1 COX16 MORN4 CTNNA1 AP3M1 STT3A TMEM41A KLHL2 CCDC192 LRRIQ3 PER2 DNAJC3 COMT CAPS2 ZMAT2 ZP3 GCHFR LOH12CR2 DLGAP1-AS1
DTD2 POLR2J3 GALM TSLIG3B PSMB5 TMTC4 ARMH3 NDUFV1 MORN2 SYNJ2BP-COX16 MTG1 OAZ2 TJP3 PPP6R3 MIR1282 SUMO1 FBXO22-AS1 FBXO22 RHOBTB2 COPZ1 CSGALNACT1 UQCRHL VSIG10L DHRS4L1 MRPL21 ZNF396
IFT70B ACOX2 RPL22 BMS1P20 ROGDI NEDD8-MDP1 KCNN1 CTBS LDAF1 CLN3 ST7-OT4 POLR2J2 DRAM1 LRP10 FUNDC1 TARBP2 BACH1 TLE6 VAPA TDP2 TLCD5 CRYZL1 INO80B-WBP1 PRR13 CBR3-AS1
RNF7 SLC25A5-AS1 MYH11 BABAM2-AS1 HACD2 SERF2 HEATR5A LOC100289097 RCAN3 PPP2R2A GAPDH SLC25A43 TMED10 NUBP2 TMEM267 CXorf38 RASD1 MANSC1 EGFR NCAPD3 TLR6 ZMAT5 IL23A NOA1 BNIPL
ARB2A WBP1 CCDC121 ECE2 GRTP1 COX6A1 CISD2 C2orf15 ABCC11 NDUFA10 HEY1 BIRC3 HNRNPLL IDH3G FTCDNL1 BCCIP ZFYVE19 ZBTB42 SLX1A ING1 UBE4B LOC100133286 SCO2 SMARCAL1 SPATA2L
MLF1 TMEM184C ZCCHC4 FADD MRPL24 MAPK3 JOSD1 IFI35 TLK1 ZFP36 NFKB2 NMB CHML NRN1L H2AC12 DPY30 KLLN LINC00471 ABCC2 ALDH3B2 CPE TMEM54 RUSF1 NOL3 TBC1D8
GPR19 AP3S2 ELF3 LPAR6 COX7A2L LOC283038 SNX22 CAST LOC100506314 COXFA4L3 DRG2 PACSIN2 RTCB CBR3 ANAPC16 TCP10L BDH2 HACL2 ROCK1P1 NGDN RNF169 ZBTB14 UNC93B1 SMPDL3B SOD1
GABARAPL1 SRP19 HSD17B8 SNED1 PDRG1 CTDSP1 EIF3L HYKK NTAQ1 HPCA PDXK SPPL3 SDCBP2 WFDC21P TBC1D30 SLC25A26 MAFF PSKH1 LDHD AMFR SMIM20 HYLS1 VPS26B EIF3D MRAP
SUOX GPAT2 IRS2 PSMD7 SLC61A1 ATPAF2 RDM1 FGD5-AS1 RHOF TMEM185B ABHD4 THSD4 EMC1 ECHS1 CHPT1 CASTOR1 TUBGCP3 GPX2 TSPAN15 UQCRC2 NME3 RNF19B SLC25A5 RNU2-1 CAV2
NAGA RNU2-2 OCIAD1 H2AZ1 DDOST ATP5PD GALK2 ALG3 FAM86FP SSR4 TM9SF2 TRIQK YARS1 ATP2A2 PPP1CB C4orf36 TRUB1 BAIAP2L1 RPUSD4 DTYMK CGN TRAPPC4 MESD AMDHD1 ADH5
ACTR6 CASP9 SLK COG4 SLCO4A1 ZFYVE16 TMEM254 ALKBH2 GPX4 KANSL1-AS1 PRPF40B MIR4700 PDE8A TBCEL MRTO4 MYL12A COMMD6 GLTP CYP27B1 ST13 TCP11L2 NFYC COX14 TMEM208 LOC100507395
TNFSF12-TNFSF13 CORO1B ACAD10 LNP1 CMTM4 NIPA1 ISOC1 OST4 EIF1 TMEM120B EIF3J-DT RIOX2 RALGAPA2 ALG1L1P FBXO21 UBE4A AVPI1 SPAST ELOB CCDC149 FOXRED1 ZNF624 MAPK6 RXYLT1 CLDN12
PACSIN3 CCDC24 SLCO4A1-AS1 SERINC5 SLC68A1 DNAJC17 RAP2A SLC9D1 RPRD1A FLJ37035 FAHD2CP C22orf15 RAB12 CSTB KRT10-AS1 ZBED3-AS1 PTP4A2 S1PR5 DNAJC14 CTNNBIP1 CPEB2 IDH1-AS1 PTGES3 MARVELD2 ELMO3
SIL1 LINC01431 R3HCC1L ACP1 BOLA1 TMA16 SDF2L1 CEACAM19 BBX NAB1 PMM2 DHRS12 CCDC117 TMEM9 PPA2 NEDD8 GOLM2 NDUFA6 RAB9A DPCD MRPS27 NFKBIZ GABARAPL2 PRMT6 STYXL1
RUVBL1 DOP1B RAB15 SLX1A-SULT1A3 PKD1L3 KASH5 CSRNP1 GIN1 AKR7A2 TFAP2C PANX2 PRSS8 PLEKHG6 RAB25 ATP6V1C2 RAB1A SLC7A11 KRT7 UFC1 FAM86JP MET HSPA12B CSTF1 BSX F12
ACOT13 PPIB IFT70A LOC100133091 GTF3C2 NXT2 NECAB3 DTWD2 SH3BGR DHDH FLJ41757 ALG10B GLB1L NRIP1 VDAC1 SEPHS2 ACSL3 TIMM10 B3GNT2 APOO MACROH2A2 ASNS ALPK1 FAM227B BCL2L13
IFTAP ATAD1 VPS50 ATP5MJ CMBL PRRC1 BHLHE40 HPSE MCTP1 SLC12A2 CDCP2 CHCHD6 PLA2G12A CACNB4 SMIM14 GALNT4 BOLA2 UQCR10 CIMAP1B TP53TG1 TNFSF13 IFT25 TXN2 B3GNT5 SYCP3
PYCR1 PPT1 DTX2 PDLIM5 SLC66A3 PTP4A1 MRPL11 RMRP PARD6A PGBD2 NAXD SLC39A8 LYRM9 MFAP1 ARFIP1 PRMT5-AS1 KLF4 SLC25A17 PSMA3 ERCC4 MFF MARS1 POC1B-GALNT4 NAA10 NEO1
THUMPD1 LRRC28 IQCH-AS1 MACIR CDC25C NUBPL ECD COQ9 MAP2K6 MTX1 MAP2K5 PPP3R1 PON2 FAM149B1 SSC4D AAR2 PDIA3 HPF1 SLC26A2 SLC37A4 OMA1 ZFAND6 MID1 PPCS SNUPN
LOC100287896 NAGPA RPP25 RICTOR CHURC1-FNTB ZNF281 PHF5A BORCS7 VANGL1 SLC30A9 KHNYN RAP1GAP HMGN2P46 E2F6 OSGIN2 TEDC1 NSUN3 CIB2 EMC9 MRPL43 PGM1 LRP5 PLS1 ARL6IP5 RPS6KB1
HIBCH RMI2 ATF4 XRCC5 VWA5A CPSF2 PPP4R1 RAD51B HPS3 CRIP1 KCTD6 BTRC USB1 SNRNP35 PPM1J TSPAN7 TRIM16 SLC60A1 ARCN1 TMED3 H1-4 TM9SF3 TRPM4 MAP3K8 SEM1
ASMTL MRPL45 ANP32A TSPAN31 NPTN CLUL1 CHAC1 WASHC3 H2AC13 PCID2 PCK2 DHRS3 CACNA1I NT5C2 ANAPC11 IQANK1 GSS SULT2B1 MREG TBX6 CNOT8 SLC35B1 RNASEH1-DT KMT5B ERI3
ATG4C EMC4 SMAD6 PRIM1 ST14 LOC100506985 IRF1 VMA12 DENND6B LOC100130691 FRRS1 IDH1 USP53 RMND5B TMEM45B CINP C1orf53 ASPH LPCAT2

Low expression (639):
ZNF507, FPGS, TMEM209, SNORD36A, SNORA17A, BABAM1, SNORD36C, UBE2C, SNORD96A, PHKG1, SNORD73A, SNORA6, CKAP5, PGBD1, ZNF324, ZBTB34, CSPP1, SNORA72, SNORA25, INPP5E, GAPDHS, EGFL8, ARSA, LOC171391, WDR81,
SUGP2, SNORA61, LOC100130705, SNORD29, SNORD45B, ZNF587, ZNF445, SNORD52, PPP1R12C, SELENOH, SNORD74, SNORD110, SNORD28, ERVK13-1, SNORD49A, ZNF814, KCNJ14, CDK13, ZMIZ2, PRR7-AS1, LOC100505620, LOC100133039, SNORD23, SNORD24, IRGQ,
WASHC2C, HERC2P9, PSIP1, ZNF596, ANKRD26, SNORD58A, SNORA44, SNORD14A, SNORD87, TENT4A, SNORD22, SNHG12, NKTR, TGFBR1, SRPK3, SNORD35B, SNORD88C, ZNF800, NOXRED1, GNB3, LINC01000, DYRK1B, SNORD101, SNHG10, AGAP6,
AKAP8L, CIZ1, ARHGAP33, ANKLE1, MIR7-1, ZNF513, LOC100293704, SNORA16A, ZNF749, LOC150776, INTS15, BACE1-AS, DOK3, SNORD26, ZBTB3, HCG18, MIGA2, GPR135, SNORA62, ZNF638-IT1, ZNF436-AS1, IL18BP, ZNF557, NPFF, LIME1,
SNORD57, THUMPD3-AS1, DPH7, LOC100288123, SNORD31, DNAH1, LOC652276, SNORD99, SNORD36B, ZNF251, TBC1D22A, SNAPC4, MYLK2, RPL23AP64, HAUS5, FRMD4A, LOC100506634, LOC100505771, MDM4, ZNF767P, OCLM, HEXA, ZNF224, UQCC5, LTB4R,
FLJ38717, SNORA33, ASB16, MIR4517, RPL23AP53, SLC9A3, SNRPGP15, SMC5, BRD9, SNORD76, RNF38, FOXK1, LHX4, TBC1D13, PRRC2A, SNORD104, SCOC-AS1, LINC00265, SLC71A3P, HCG27, SNORD44, LINC01347, LOC100506458, CAMSAP1, FNBP4,
LOC100379224, GGN, HNRNPUL2-BSCL2, ZNF714, TSC1, KDM4B, DCDC2B, GATD1, ATPSCKMT, KHDC4, ZNF8, TRPV1, NAA16, ZSCAN22, SMARCA4, MAVS, PIANP, PIGQ, PRKACA, NUP42, RBM6, DPY19L2P3, SNORA71C, RASSF1, MED26,
NNT-AS1, RALA, MT-TS2, TNPO2, ASH1L-AS1, LHX4-AS1, SEC31B, KMT2C, MAP3K4, ICE1, VWCE, RALGDS, SCAF4, SNORA65, MAU2, DNHD1, SNORD80, MALSU1, LENG8, ZNF37BP, BICD2, SLC25A34, CCT6A2P, SSC5D, HYI,
ZZEF1, CBX3, SNORD79, WIZ, AP5Z1, C8G, LOC440434, QSOX2, RPL7L1, C4B, ZNF398, PROSER3, LTB4R2, POLH, RBM28, ZNF526, CEP89, PRPF3, TJAP1, LRIG2, SNORD56, ZNF782, SNORD27, GFOD1, LOC100288152,
SHBG, LOC100128653, TEKTIP1, LINC00115, ADAM1A, BICRA, ACTL10, PTPN11, CCDC78, TOR1B, MT-TL2, RASIP1, CROCCP3, LOC100130357, SNORD19B, ZBTB43, NBPF12, GUSBP4, KLHL18, SNORD12B, TSTD2, LRRC70, NPIPB5, GHRLOS, BMS1P4,
GSK3A, C4A, ZNF580, MIR3916, HOOK3, MIR570, TNFRSF13C, PVRIG, NOM1, SMARCD3, ATP6V0A2, DPY19L3, LCAT, LOC100506014, SNORD32A, TNRC6A, PCSK7, ZNF506, ANKRD36, ZNF417, ZNF195, ZNF431, PHLPP1, JAK2, MIR1304,
DRD4, MIR1227, FBXL12, WDR27, CCNT2, ZNF324B, NOL8, SEPTIN7, SNORA51, SERPINF1, SNORD60, NISCH, CAMK1, RRP8, EXOC7, ITGB1BP2, LOC644656, AHSA2P, SAFB2, GP1BA, SNX30, POPDC2, HNRNPUL1, TFAP2E, EME2,
WDR97, REXO1, TMED4, SURF6, LOC100507520, ZNF776, GNMT, C4B_2, ZNF783, ZNF12, SCARNA27, SLFNL1, AGBL3, CFAP119, MDC1, ATF6B, HNRNPUL2, FUBP3, LOC644794, RBAK, EPOR, LINC02878, BTN2A1, KBTBD2, RNF216,
SIK2, TMPRSS9, LOC729737, USP42, ZNF780B, NPIPB11, PNISR, ZNF329, ZCCHC8, KMT2B, SETD2, TUBB1, RGL4, ZNF428, GCC1, CEP72, GPR75, PDXDC2P, PILRB, ZNF574, ALKBH6, ZNF275, SNORD75, C9orf163, PRSS53,
ACADS, RSKR, ITIH4, FBXL19-AS1, SNORA24, TRIM35, SNORA71B, CPT1B, TTF2, PMS2CL, UCKL1-AS1, TYK2, CAMTA2, TSSK6, GUSBP11, LOC284837, NAA35, ZNF865, SRRM5, TTC14, SNORA4, MTRF1L, SUPT5H, OTULIN, LOC284009,
PANK2, PKD1P1, SLC23A3, PRRC2B, SLC30A4, SP2, PRPF40A, C19orf47, CEP164, CCDC62, USP49, SNORD83A, SNORD30, LAT, FASTKD3, CEP95, ZNF121, RNF146, CCDC154, RBAK-RBAKDN, MUSTN1, LOC100287497, CIART, H2AZ2, MASP2,
MIR1909, SZT2, UBOX5-AS1, LINC00342, TMEM91, DDX12P, RANBP6, PILRA, RBM5, MIR671, NUP214, SDHAP2, DENND1A, BLOC1S3, SNORD119, ZNF564, SIN3B, LRRC14, ABCC10, MLLT1, GLMP, INVS, TRIM66, SCARNA9, LOC90834,
ZACN, TAF8, IVD, CENPP, ZSCAN12P1, MIR5047, ODF2, POLR3F, USP4, RXRB, LOC155060, AGK, ZFTA, NOD1, SNORD14D, SNORD54, ATAT1, ST3GAL2, FAM229A, N4BP2L2-IT2, AGER, ZNF451, LOC100132272, POLR2J4, SNORD48,
ZNF777, SNORA32, REPIN1, SNORA63, GATAD2A, MYSM1, ECHDC1, ZNF875, SNORD47, MLXIP, ZNF318, SNORD59A, TTLL11, ASB16-AS1, MNT, LAGE3P1, ADCK5, WDR5, CAPN15, LOC100507071, LOC100506499, AARS2, METTL2B, ANKRD36B, CRTC1,
RPUSD1, TULP4, MAP3K10, NUP43, RSRC2, DPP9, PAQR6, MALAT1, SNORD86, UBE2S, SAP25, INIP, XPO5, SNHG20, NSUN2, ZNF22, BUD13, TPRN, SNORA56, SNHG19, SNORD51, ST20, ALG9, CTU1, LOC100129148,
PRR22, POM121, SCIMP, MED25, LOC100131262, LINC01004, TPPP, RYR3, IMPDH1, ERVK3-1, ENTR1, TTLL3, SAP130, SNORD100, CCDC14, SNX5, PLIN4, URI1, MYO9B, C8orf44, KHSRP, MICAL1, IP6K1, CELF1, DCTN3,
AGAP3, SNORA7A, DNAJC25, CATSPERD, ZNRF2P1, IGFALS, RNF32-DT, TLN1, LOC100131655, AMZ1, LUC7L3, VHL, GLS, GIGYF1, PCMT1, DGKH, MTG2, CHPF2, CLK1, YJEFN3, ZNF674-AS1, SRF, HSF4, SEPTIN7P2, NHLRC3,
LUC7L2, LOC100128908, KIAA0753, RBM5-AS1, LOC100131691, EEA1, TAMM41, SNORA9, KCNAB3, UQCRFS1, NCBP1, MIR4712, PKLR, DHX16, ZKSCAN8, DCAF15, INE1, TRIM24, GBA2, WNK1, TMEM240, LPCAT1, LOC339666, SNORD77, LOC100506922,
TMEM86B, REV3L, ZNF441, TRMU, GOLGA3, MTMR9LP, ACAA1, SMG6, GLYCTK, AMIGO3, CHERP, SNHG3, CC2D1B, NNT, MIR637, DRC8, ZNF181, SNORD33, ANKRD23, PRO0611, PPT2-EGFL8, FBXO10, MBD3, TMOD1, ECPAS,
PGAM2, ZSWIM1, LY6G5B, SNORA71E, WFIKKN1, FIZ1, CLDN15, NUDCD3, MAPK8IP3, HAGHL, NCBP3, CCDC183-AS1, MEX3D, PLEKHJ1, C2orf92, ZC3H4, HERC2P2, IL12RB2, ZNF562, EPN1, TMEM198B, PHF7, SNORA13, U2AF2, MIR877,
PAN3-AS1, USF2, LOC100506562, ZNF622, DUSP7, NOSIP, GPRASP1, MPC1, POU2F2, LOC100505942, SNORD95, PPP6R1, PSMD6-AS2, CLASRP

Set: NCI-H1573
disease: adenocarcinoma (lung primary) (Cell Line Ontology, CLO_0008002)
